Organism: Homo sapiens
Source: miEAA, miRPathDB GO Biological process mature

microRNAs (2):
hsa-miR-155-5p, hsa-miR-155-3p

microRNA set: cellular response to oxidised low-density lipoprotein particle stimulus
